Relations of Homo sapiens DAD1 in MSigDB transcription factor motif sets, through Pathway Commons

DAD1 has its expression controlled by CREB1; NRF1.